# ascospore-type prospore

Organism: Candida dubliniensis CD36
Source: Gene Ontology annotations
Aspect: cellular component
Evidence codes: IEA electronic annotation

An immature spore undergoing development. The spore usually consists of nucleic acid, prospore membrane(s) that encase the nucleic acid, and ultimately a cell wall that covers the membrane(s). This type of spore is observed in ascospore-forming fungi.

Genes annotated directly: located in, IEA (4):
AMO1, PHHB, PHO85, RCK2

Further genes annotated to more specific terms (18):
RPN1 MYO5 CD36_60210 CD36_46130 SEC14 PGA4 SSO2 VPS27 HSE1 SEC1 CD36_12330 ACT1 SEC4 YPT31 VPS17 CDC10 SEC2 CTR2

Identifier: GO:0042764
Parent terms: is a intracellular immature spore
Child terms with annotated genes: prospore membrane (16); prospore septin ring (1); ascospore-type prospore nucleus (1)
